Organism: Pseudomonas aeruginosa PAO1
Source: Gene Ontology annotations
Aspect: biological process
Evidence codes: IEA electronic annotation

Genes annotated directly (1):
- PA1527 (hypothetical protein): involved in, IEA

GO term: chromosome condensation
The progressive compaction of dispersed interphase chromatin into threadlike chromosomes prior to mitotic or meiotic nuclear division, or during apoptosis, in eukaryotic cells.
Identifier: GO:0030261
Synonyms: eukaryotic chromosome condensation; nuclear chromosome condensation
Parent terms: is a chromosome organization
